Organism: Macaca mulatta
Source: Gene Ontology annotations
Aspect: biological process
Evidence codes: IEA electronic annotation

Genes annotated directly (3):
- DYRK1A (dual specificity tyrosine phosphorylation regulated kinase 1A): involved in, IEA
- ELANE (elastase, neutrophil expressed): involved in, IEA
- PADI4 (peptidyl arginine deiminase 4): involved in, IEA

Further genes annotated to more specific terms (7):
KMT2A PHF2 ERI3 DNMT3L PHF8 ERI2 ERI1

GO term: negative regulation of heterochromatin formation
Any process that stops, prevents, or reduces the frequency, rate or extent of heterochromatin formation.
Identifier: GO:0031452
Synonyms: chromatin decompaction; chromatin decondensation; down regulation of heterochromatin formation; down-regulation of heterochromatin formation; downregulation of heterochromatin formation; negative regulation of heterochromatin assembly
Parent terms: is a positive regulation of gene expression; is a regulation of heterochromatin formation; is a negative regulation of heterochromatin organization
Regulates: negatively regulates heterochromatin formation
Child terms with annotated genes: negative regulation of regulatory ncRNA-mediated heterochromatin formation (3); negative regulation of rDNA heterochromatin formation (2); negative regulation of DNA methylation-dependent heterochromatin formation (2)
